# formation of extrachromosomal circular DNA

Organism: Homo sapiens
Source: Harmonizome dataset GO Biological Process Annotations 2023
Set type: biological process
Association: gene-biological process associations from curated gene annotations
Measurement: association by literature curation

Genes (11):
- BLM (BLM RecQ like helicase)
- DNA2 (DNA replication helicase/nuclease 2)
- ERCC1 (ERCC excision repair 1, endonuclease non-catalytic subunit)
- EXO1 (exonuclease 1)
- NBN (nibrin)
- SLX1A (structure-specific endonuclease subunit SLX1A)
- SLX4 (SLX4 structure-specific endonuclease subunit)
- SMARCAL1 (SNF2 related chromatin remodeling annealing helicase 1)
- TERF1 (telomeric repeat binding factor 1)
- WRN (WRN RecQ like helicase)
- XRCC3 (X-ray repair cross complementing 3)

Link: http://amigo.geneontology.org/amigo/term/GO_0001325
